Organism: Homo sapiens
Source: Harmonizome dataset DISEASES Text-mining Gene-Disease Association Evidence Scores
Set type: disease
Association: gene-disease associations from automated text-mining of biomedical literature
Measurement: association by text-mining

Genes (150):
- FOXO4 (forkhead box O4)
- CD68 (CD68 molecule)
- LYZ (lysozyme)
- MFHAS1 (multifunctional ROCO family signaling regulator 1)
- CD34 (CD34 molecule)
- MB (myoglobin)
- TSPAN31 (tetraspanin 31)
- MDM2 (MDM2 proto-oncogene)
- TP53 (tumor protein p53)
- ACP3 (acid phosphatase 3)
- NUDCD3 (NudC domain containing 3)
- RUSC2 (RUN and SH3 domain containing 2)
- RUFY3 (RUN and FYVE domain containing 3)
- TRPM3 (transient receptor potential cation channel subfamily M member 3)
- CALD1 (caldesmon 1)
- MYOD1 (myogenic differentiation 1)
- KRR1 (KRR1 small subunit processome component)
- PTPRC (protein tyrosine phosphatase receptor type C)
- S100A9 (S100 calcium binding protein A9)
- GJB6 (gap junction protein beta 6)
- RIC1 (RIC1 partner of RAB6A GEF complex)
- WSB2 (WD repeat and SOCS box containing 2)
- EDA (ectodysplasin A)
- MYOG (myogenin)
- NAA11 (N-alpha-acetyltransferase 11, NatA catalytic subunit)
- FUS (FUS DNA/RNA binding protein)
- NPM3 (nucleophosmin/nucleoplasmin 3)
- TIPARP (TCDD inducible poly(ADP-ribose) polymerase)
- CD74 (CD74 molecule)
- VGLL3 (vestigial like family member 3)
- PTER (phosphotriesterase related)
- LPAR5 (lysophosphatidic acid receptor 5)
- CDK4 (cyclin dependent kinase 4)
- PDGFRB (platelet derived growth factor receptor beta)
- SERPINA1 (serpin family A member 1)
- ALPG (alkaline phosphatase, germ cell)
- ZNF395 (zinc finger protein 395)
- ALPP (alkaline phosphatase, placental)
- ALPL (alkaline phosphatase, biomineralization associated)
- PRR4 (proline rich 4)
- GDF10 (growth differentiation factor 10)
- OGA (O-GlcNAcase)
- PSD3 (pleckstrin and Sec7 domain containing 3)
- MAP7 (microtubule associated protein 7)
- EWSR1 (EWS RNA binding protein 1)
- TGFBR3 (transforming growth factor beta receptor 3)
- STRBP (spermatid perinuclear RNA binding protein)
- HBA1 (hemoglobin subunit alpha 1)
- F8 (coagulation factor VIII)
- LRRK1 (leucine rich repeat kinase 1)
- HBA2 (hemoglobin subunit alpha 2)
- PPP1CC (protein phosphatase 1 catalytic subunit gamma)
- PDGFB (platelet derived growth factor subunit B)
- NOVA1 (NOVA alternative splicing regulator 1)
- RAB40AL (RAB40A like)
- DERA (deoxyribose-phosphate aldolase)
- FUT4 (fucosyltransferase 4)
- HRAS (HRas proto-oncogene, GTPase)
- PDGFRA (platelet derived growth factor receptor alpha)
- ANKRD2 (ankyrin repeat domain 2)
- TSPAN1 (tetraspanin 1)
- CAMK1D (calcium/calmodulin dependent protein kinase ID)
- ENO2 (enolase 2)
- PPP1CA (protein phosphatase 1 catalytic subunit alpha)
- FN1 (fibronectin 1)
- TES (testin LIM domain protein)
- APOD (apolipoprotein D)
- NDUFAB1 (NADH:ubiquinone oxidoreductase subunit AB1)
- SLC39A14 (solute carrier family 39 member 14)
- STAC (SH3 and cysteine rich domain)
- PPP2CA (protein phosphatase 2 catalytic subunit alpha)
- MKI67 (marker of proliferation Ki-67)
- DLGAP5 (DLG associated protein 5)
- MVP (major vault protein)
- CREB3L2 (cAMP responsive element binding protein 3 like 2)
- BMP2 (bone morphogenetic protein 2)
- SS18 (SS18 subunit of BAF chromatin remodeling complex)
- SH3GL2 (SH3 domain containing GRB2 like 2, endophilin A1)
- BGLAP (bone gamma-carboxyglutamate protein)
- EZR (ezrin)
- SART1 (spliceosome associated factor 1, recruiter of U4/U6.U5 tri-snRNP)
- WEE1 (WEE1 G2 checkpoint kinase)
- CYTL1 (cytokine like 1)
- KRT5 (keratin 5)
- SIN3A (SIN3 transcription regulator family member A)
- WRN (WRN RecQ like helicase)
- KITLG (KIT ligand)
- BMP6 (bone morphogenetic protein 6)
- PGM1 (phosphoglucomutase 1)
- TRO (trophinin)
- PPARGC1A (PPARG coactivator 1 alpha)
- BSG (basigin (Ok blood group))
- BCL2 (BCL2 apoptosis regulator)
- GUSB (glucuronidase beta)
- FSCN3 (fascin actin-bundling protein 3)
- PCNA (proliferating cell nuclear antigen)
- MELK (maternal embryonic leucine zipper kinase)
- TLN1 (talin 1)
- ALK (ALK receptor tyrosine kinase)
- SCYL1 (SCY1 like pseudokinase 1)
- COL1A1 (collagen type I alpha 1 chain)
- KRAS (KRas proto-oncogene, GTPase)
- FSCN2 (fascin actin-bundling protein 2, retinal)
- RERE (arginine-glutamic acid dipeptide repeats)
- DLG1 (discs large MAGUK scaffold protein 1)
- CD248 (CD248 molecule)
- CALB2 (calbindin 2)
- FGF19 (fibroblast growth factor 19)
- ADD2 (adducin 2)
- MLANA (melan-A)
- PTPRZ1 (protein tyrosine phosphatase receptor type Z1)
- NFATC2 (nuclear factor of activated T cells 2)
- ATF1 (activating transcription factor 1)
- BGN (biglycan)
- PDCD1LG2 (programmed cell death 1 ligand 2)
- BAGE2 (BAGE family member 2 (pseudogene))
- TMEM51 (transmembrane protein 51)
- GFAP (glial fibrillary acidic protein)
- CD99 (CD99 molecule (Xg blood group))
- FSCN1 (fascin actin-bundling protein 1)
- CYS1 (cystin 1)
- ELF3 (E74 like ETS transcription factor 3)
- DGCR8 (DGCR8 microprocessor complex subunit)
- CHMP2B (charged multivesicular body protein 2B)
- SPARC (secreted protein acidic and cysteine rich)
- TNFRSF6B (TNF receptor superfamily member 6b)
- VIM (vimentin)
- HEY2 (hes related family bHLH transcription factor with YRPW motif 2)
- SYP (synaptophysin)
- NF1 (neurofibromin 1)
- MET (MET proto-oncogene, receptor tyrosine kinase)
- EREG (epiregulin)
- PDGFA (platelet derived growth factor subunit A)
- KIT (KIT proto-oncogene, receptor tyrosine kinase)
- MRI1 (methylthioribose-1-phosphate isomerase 1)
- CXADR (CXADR cell adhesion molecule)
- KRT20 (keratin 20)
- SMUG1 (single-strand-selective monofunctional uracil-DNA glycosylase 1)
- TNFRSF8 (TNF receptor superfamily member 8)
- PRAME (PRAME nuclear receptor transcriptional regulator)
- NRAS (NRAS proto-oncogene, GTPase)
- MMP2 (matrix metallopeptidase 2)
- DDIT3 (DNA damage inducible transcript 3)
- MCF2 (MCF.2 cell line derived transforming sequence)
- MIB1 (MIB E3 ubiquitin protein ligase 1)
- MYC (MYC proto-oncogene, bHLH transcription factor)
- RICTOR (RPTOR independent companion of MTOR complex 2)
- FOS (Fos proto-oncogene, AP-1 transcription factor subunit)
- TAGLN (transgelin)
- IL6 (interleukin 6)

Gene list: malignant fibroxanthoma
